# bronchopneumonia

Organism: Xenopus tropicalis
Source: Alliance of Genome Resources disease annotations
Evidence codes: IEA electronic annotation

A pneumonia involving inflammation of lungs that begins in the terminal bronchioles, which become clogged with thick mucus that forms consolidated patches in adjacent lobules. It is caused by bacteria and viruses.

Associated genes (2):
- mbl2 (mannose binding lectin 2): marker via orthology, IEA based on MBL2 (Hsa)
- ccl5 (chemokine (C-C motif) ligand 5): marker via orthology, IEA based on CCL5 (Hsa)

Identifier: DOID:12375
Synonyms: Bronchial Pneumonia; Bronchial Pneumonias; Bronchopneumonias; chest infection - bronchopneumonia; lobular pneumonia
Parent terms: is a bronchial disease; is a pneumonia
